Organism: Homo sapiens
Source: Enrichr library Azimuth 2023
Set type: marker genes of a cell type
Resource: https://azimuth.hubmapconsortium.org/

Genes (9):
- SELENOM (selenoprotein M)
- LTF (lactotransferrin)
- SEC11C (SEC11 homolog C, signal peptidase complex subunit)
- PIP (prolactin induced protein)
- ZG16B (zymogen granule protein 16B)
- MARCKSL1 (MARCKS like 1)
- AZGP1 (alpha-2-glycoprotein 1, zinc-binding)
- PIGR (polymeric immunoglobulin receptor)
- TCN1 (transcobalamin 1)

Gene set: Lung V2 (HLCA)-ann Level 2-Submucosal Gland
